GOBP_UDP_METABOLIC_PROCESS
Mus musculus, MSigDB 2026.2.Mm, GO biological process

UDP metabolic process

Exact source: GO:0046048

Members (9):
Ak9 Cad Cmpk1 Dhodh Entpd4 Entpd5 Entpd6 Entpd7 Umps
